# galanin-activated signaling pathway

Organism: Homo sapiens
Source: Gene Ontology annotations
Aspect: biological process
Evidence codes: IBA biological aspect of ancestor; IDA direct assay; IMP mutant phenotype

The series of molecular signals generated as a consequence of the peptide neurotransmitter galanin binding to a cell surface receptor.

Genes annotated directly (2):
- GALR2 (galanin receptor 2): involved in, IMP PMID:24602615; IDA PMID:9480833; IDA PMID:9832121; IBA
- GALR3 (galanin receptor 3): involved in, IDA PMID:9832121; IBA

Identifier: GO:0090663
Synonyms: galanin-activated signalling pathway
Parent terms: is a neuropeptide signaling pathway
